# FOXO6 (forkhead box O6)

Organism: Homo sapiens
Source: ChEA3 tissue library, muscle
Content: genes co-expressed with the factor in samples of this tissue

Co-expressed genes (300):
BCAM, DAG1, SHD, SEPTIN5, CRIP2, DMPK, NCAM1, INPPL1, TSPAN9, TP53INP2, NECTIN1, PNMA8A, ERBB2, TNNT2, PPFIA4, AFAP1L1, AUTS2, SCN5A, NCKAP5L, PTPN21, GPC1, PGBD5, DVL3, KCNH2, FHOD3,
OBSL1, OSBP2, SMG5, ADORA1, CDK18, ZNF512B, SREBF2, TOM1L2, EGLN3, PYGO2, ST8SIA2, MYBPC3, MTSS2, DOK7, HSPB7, SMARCD3, PRDM11, ITGA7, CASKIN2, COL11A2, HRH2, TNNI1, RASSF4, MAGEF1, MARCHF11,
NAA40, CCDC8, HSPB3, RARA, CIRBP, KCNQ1, RAPGEF1, SRF, PPP2R3B, RP11-451F20.1, DDR1, MOAP1, NES, REEP1, RAB15, MT-CO2, FBXL22, SLC12A7, BMF, MARK2, MYOG, LLPAC-136A2.1, FAM78A, ST6GAL1, KLHDC8B,
NRTN, DOT1L, MCRS1, NDRG4, GGA2, MAN1A2P1, NUDT16L1, EDC4, GNG7, EIF4HP2, HGFAC, EMID1, CACNA2D2, ADGRA1, PACSIN1, RBM20, PDXP, LAMA5, GPC2, RHOT2, CORO7, JUP, B4GALNT3, SMIM10L2B, SUGP2,
FAM222A, CDIP1, LRRC10, SPSB4, SEMA6B, MRAS, SYN1, RNF44, TNK2, GLP1R, MMP15, INPP5J, OLFML2A, DCLK2, LSMEM2, POMGNT1, N4BP3, RTN4, TNNI3, AGAP3, ITGB1BP2, LPCAT4, PPP6R1, CASKIN1, PRRC2B,
BMP7, AHDC1, ARVCF, ASAH1, WDR6, TMC6, TEAD2, CRACR2B, ASPNAT, TTC9, SNRPN, SPHKAP, RHOBTB2, LMTK1, MIGA2, CACFD1, SGSM3, UTS2R, ARL8A, BRD3, PRRC2A, FHL2, ADGRB2, PPP2R1A, ROGDI,
AIF1L, INKA2, MYZAP, SAMD1, GNAS, CASP9, CNOT11, PTH1R, C1orf105, ZNF428, PPP1R14C, PRR18, CXXC5, SLC27A6, CELSR1, TLE6, RAB11FIP3, BAG6, ATP1A1, PUF60, CADM4, MT-ND4, TMEM72, ZNF362, PRRT4,
COQ8B, HEYL, SYNPO2L, MAN1C1, KIAA1549, JAG2, SYNDIG1, KCNF1, MEF2A, ATAT1, ZBTB42, CCAR2, WDR5, KCNJ4, MAPRE3, BCL9, CPVL, ZBTB7C, SLC4A3, KLHDC7A, GSE1, SPATA19, TSPYL4, TELO2, ZNF664,
MKRN1, KIF26B, HSPB2-C11orf52, PTOV1, MYH6, NPTXR, EHD4, IDH3A, CDK5R1, RAB6B, MORF4L1, TBX10, CRELD1, SARS2, EHD3, OGDHL, VWC2, EXTL3, NPNT, MT-ND5, MLLT11, SGTA, CRIP1, PVALEF, CASZ1,
MAPKAPK2, TET3, GBA2, KCNJ5, FXYD6, KRT80, PLN, RTL6, ZNRF3, CLDN9, RBPMS2, TSEN54, SDK2, FGFR4, TPRN, SEMA4C, TNNI3K, HACD1, RNF208, DMWD, TMEM179, TAB1, SLC30A3, FLOT1, CPSF7,
KIF1A, SLC29A1, CTNND2, NECAB3, SNRNP70, MLLT1, KCNQ4, IRX3, LRFN4, ZNF629, GRB7, KLHL25, DTX3, CHERP, VASH2, ADCY5, ATXN10, ADAMTS7P3, KMT5C, KCNC3, PALM2AKAP2, AKAP8L, TSPAN12, PIGS, SLC5A1,
ST6GALNAC4, SH3GLB2, KDM4B, CEACAM16, MAPK8IP3, AQP12A, SLC38A8, SRP14, GCK, RIMS4, CIAPIN1, VPS37B, H3-3A, KRTAP5-1, SLC4A2, JPH2, RAB11B, ATG4B, REEP2, SHF, POLD2, TMEM25, BAK1, FAM219B, NUP62
